guanine nucleotide transmembrane transporter activity
Canis lupus familiaris, Gene Ontology annotations

Enables the transfer of guanine nucleotides (GMP, GDP, and GTP) from one side of a membrane to the other.

Identifier: GO:0001409
Parent terms: is a purine nucleotide transmembrane transporter activity
Child terms with annotated genes: cyclic-GMP-AMP transmembrane transporter activity (2)
Aspect: molecular function
Evidence codes: IEA electronic annotation

Genes annotated directly (1):
- SLC17A9 (solute carrier family 17 member 9): enables, IEA

Further genes annotated to more specific terms (2):
LRRC8A, SLC46A2
